Organism: Homo sapiens
Source: Enrichr library PFOCR Pathways 2023
Set type: genes read from a pathway figure of a published paper
Resource: https://pfocr.wikipathways.org/

Genes (80):
MAPK3, ZFP369, CAMK4, PIK3R2, BRAF, MAPK10, NFKBIA, NGF, MAPK1, NGFR, ARHGDIB, SORT1, TRP73, CRK, ARHGDIA, GRB2, IKBKB, PTPN11, NFKB1, MAP3K3, ARHGDIG, MAP3K1, ZNF274, PLCG2, NTF4,
PIK3R3, GSK3B, MAGED1, PRKCD, CALML5, PSEN1, ZFP110, MAP2K1, SH2B2, NFKBIE, JUN, AKT1, NTRK1, NTF3, BAX, AKT2, MAPK9, MATK, RAF1, TRAF6, YWHAE, MAP2, FOXO3, CALM4, RIPK2,
KIDINS220, PDPK1, BDNF, BAD, CALML4, MAP2K7, RELA, NFKBIB, ATF4, SOS1, CALML6, GAB1, NTRK2, FASLG, AKT3, MAPK8, CDC42, PIK3R1, RAPGEF1, MAP2K5, PSEN2, PLCG1, MAPKAPK2, NTRK3, FRS2,
SOS2, CRKL, MAPK7, TP73, CALML3

Set: PMC6008200 F7
Study: PMC6008200
